Relations of Homo sapiens MALAT1 in curated interaction databases, through Pathway Commons

MALAT1 interacts with ABCD3 (BioGRID) [PMID 28973437]; ADAR (BioGRID) [PMID 28973437]; AGO2 (BioGRID) [PMID 19167051]; AHSA1 (BioGRID) [PMID 28973437]; AHSG (BioGRID) [PMID 28973437]; ALDH5A1 (BioGRID) [PMID 28973437]; ANKHD1 (BioGRID) [PMID 28973437]; AP3M1 (BioGRID) [PMID 28973437]; ARG1 (BioGRID) [PMID 28973437]; ASS1 (BioGRID) [PMID 28973437]; ATP5F1A (BioGRID) [PMID 28973437]; ATP5PO (BioGRID) [PMID 28973437]; BLMH (BioGRID) [PMID 28973437]; CAPN2 (BioGRID) [PMID 28973437]; CASP14 (BioGRID) [PMID 28973437]; CCAR2 (BioGRID) [PMID 28973437]; CD2BP2 (BioGRID) [PMID 28973437]; CLPX (BioGRID) [PMID 28973437]; COPG1 (BioGRID) [PMID 28973437]; CPSF1 (BioGRID) [PMID 28973437]; CPSF2 (BioGRID) [PMID 28973437]; DAP3 (BioGRID) [PMID 28973437]; DBT (BioGRID) [PMID 28973437]; DDX23 (BioGRID) [PMID 28973437]; DDX54 (BioGRID) [PMID 28973437].
MALAT1 interacts with DDX56 (BioGRID) [PMID 28973437]; DHX9 (BioGRID) [PMID 28973437]; DKC1 (BioGRID) [PMID 28973437]; ELAVL1 (BioGRID) [PMID 28973437]; ETFA (BioGRID) [PMID 28973437]; FAM120A (BioGRID) [PMID 28973437]; FARSA (BioGRID) [PMID 28973437]; FARSB (BioGRID) [PMID 28973437]; FBXW7 (BioGRID) [PMID 32776544]; FIBP (BioGRID) [PMID 28973437]; FIP1L1 (BioGRID) [PMID 28973437]; FUBP3 (BioGRID) [PMID 28973437]; G6PD (BioGRID) [PMID 28973437]; GAPDH (BioGRID) [PMID 28973437]; GLO1 (BioGRID) [PMID 28973437]; H2AC12 (BioGRID) [PMID 28973437]; H2BC12 (BioGRID) [PMID 28973437]; H4C1 (BioGRID) [PMID 28973437]; H4C11 (BioGRID) [PMID 28973437]; H4C12 (BioGRID) [PMID 28973437]; H4C13 (BioGRID) [PMID 28973437]; H4C14 (BioGRID) [PMID 28973437]; H4C15 (BioGRID) [PMID 28973437]; H4C16 (BioGRID) [PMID 28973437]; H4C2 (BioGRID) [PMID 28973437].
MALAT1 interacts with H4C3 (BioGRID) [PMID 28973437]; H4C4 (BioGRID) [PMID 28973437]; H4C5 (BioGRID) [PMID 28973437]; H4C6 (BioGRID) [PMID 28973437]; H4C8 (BioGRID) [PMID 28973437]; H4C9 (BioGRID) [PMID 28973437]; HADH (BioGRID) [PMID 28973437]; HMGB1 (IntAct/BioGRID) [PMID 32867128]; HNRNPA0 (BioGRID) [PMID 28973437]; HNRNPA2B1 (BioGRID) [PMID 28973437]; HNRNPA3 (BioGRID) [PMID 28973437]; HNRNPAB (BioGRID) [PMID 28973437]; HNRNPC (BioGRID) [PMID 28973437]; HNRNPF (BioGRID) [PMID 28973437]; HNRNPH1 (BioGRID) [PMID 26760575, 28973437]; HNRNPM (BioGRID) [PMID 28973437]; HNRNPR (BioGRID) [PMID 28973437]; HNRNPUL2 (BioGRID) [PMID 28973437]; IGF2BP2 (BioGRID) [PMID 28973437]; ILF2 (BioGRID) [PMID 28973437]; ILF3 (BioGRID) [PMID 22751105, 28973437]; KHDRBS1 (BioGRID) [PMID 28973437]; LAS1L (BioGRID) [PMID 28973437]; LIG3 (BioGRID) [PMID 33030583]; LTF (BioGRID) [PMID 28973437].
MALAT1 interacts with MATR3 (BioGRID) [PMID 28973437]; MCCC1 (BioGRID) [PMID 28973437]; MCM7 (BioGRID) [PMID 28973437]; MRPL37 (BioGRID) [PMID 28973437]; MRPL38 (BioGRID) [PMID 28973437]; MRPS22 (BioGRID) [PMID 28973437]; MRPS27 (BioGRID) [PMID 28973437]; MRPS35 (BioGRID) [PMID 28973437]; MRPS9 (BioGRID) [PMID 28973437]; MTCH2 (BioGRID) [PMID 28973437]; NDUFS1 (BioGRID) [PMID 28973437]; NOC4L (BioGRID) [PMID 28973437]; NOP58 (BioGRID) [PMID 28973437]; NSDHL (BioGRID) [PMID 28973437]; NUP205 (BioGRID) [PMID 28973437]; NUP93 (BioGRID) [PMID 28973437]; PARP1 (BioGRID) [PMID 33030583]; PARP12 (BioGRID) [PMID 28973437]; PCCA (BioGRID) [PMID 28973437]; PCCB (BioGRID) [PMID 28973437]; POF1B (BioGRID) [PMID 28973437]; POLR2A (BioGRID) [PMID 28973437]; POLR2C (BioGRID) [PMID 28973437]; PRDX1 (BioGRID) [PMID 28973437]; PRDX2 (BioGRID) [PMID 28973437].
MALAT1 interacts with PRPF40A (BioGRID) [PMID 28973437]; PRPF6 (BioGRID) [PMID 28973437]; PRPF8 (BioGRID) [PMID 28973437]; PSMC3 (BioGRID) [PMID 28973437]; PSMC4 (BioGRID) [PMID 28973437]; PSMC5 (BioGRID) [PMID 28973437]; PTBP1 (BioGRID) [PMID 28973437]; PTCD3 (BioGRID) [PMID 28973437]; PURA (BioGRID) [PMID 28973437]; PURB (BioGRID) [PMID 28973437]; RACK1 (BioGRID) [PMID 28973437]; RBM39 (BioGRID) [PMID 28973437]; RBM47 (BioGRID) [PMID 28973437]; RBMX (BioGRID) [PMID 28973437]; RCL1 (BioGRID) [PMID 28973437]; RO60 (BioGRID) [PMID 28973437]; RPL5 (BioGRID) [PMID 28973437]; RRP12 (BioGRID) [PMID 28973437]; RTCA (BioGRID) [PMID 28973437]; RUNX3 (BioGRID) [PMID 29417297]; SERPINB12 (BioGRID) [PMID 28973437]; SF3A1 (BioGRID) [PMID 28973437]; SF3A2 (BioGRID) [PMID 28973437]; SF3A3 (BioGRID) [PMID 28973437]; SF3B1 (BioGRID) [PMID 28973437].
MALAT1 interacts with SF3B3 (BioGRID) [PMID 28973437]; SFN (BioGRID) [PMID 28973437]; SQSTM1 (BioGRID) [PMID 28973437]; SRSF7 (BioGRID) [PMID 28973437]; STAU1 (BioGRID) [PMID 28973437]; STRBP (BioGRID) [PMID 28973437]; TFB2M (BioGRID) [PMID 28973437]; TGM3 (BioGRID) [PMID 28973437]; TRA2B (BioGRID) [PMID 28973437]; TRIM25 (BioGRID) [PMID 29117863]; TRIM28 (BioGRID) [PMID 28973437]; TRIM38 (BioGRID) [PMID 28973437]; TRIM56 (BioGRID) [PMID 28973437]; TSPYL1 (BioGRID) [PMID 28973437]; TXN (BioGRID) [PMID 28973437]; U2AF1 (BioGRID) [PMID 28973437]; U2AF2 (BioGRID) [PMID 28973437]; UBC (BioGRID) [PMID 28973437]; WDR33 (BioGRID) [PMID 28973437]; XRN2 (BioGRID) [PMID 28973437]; ZFR (BioGRID) [PMID 28973437].